intellectual developmental disorder, X-linked 108
Homo sapiens, GenCC gene-disease validity submissions

Identifier: MONDO:0026723

Genes (1):
- SLC9A7 (solute carrier family 9 member A7): limited (x-linked, Ambry Genetics); strong (x-linked, Labcorp Genetics (formerly Invitae)) PMID:30335141; limited (unknown, Labcorp Genetics (formerly Invitae)) PMID:30335141 PMID:33860439; moderate (x-linked, PanelApp Australia) PMID:30335141; 1 more
